GW663929X
Homo sapiens, Probes & Drugs

Targets (10):
- LYN (LYN proto-oncogene, Src family tyrosine kinase): inhibitor; biochemical pActivity 6.12
- RIPK2 (receptor interacting serine/threonine kinase 2): inhibitor; biochemical pActivity 6.76
- ERBB3 (erb-b2 receptor tyrosine kinase 3): inhibitor; biochemical pActivity 5.81
- LCK (LCK proto-oncogene, Src family tyrosine kinase): inhibitor; biochemical pActivity 6.34
- SRC (SRC proto-oncogene, non-receptor tyrosine kinase): inhibitor; biochemical pActivity 6.63
- FYN (FYN proto-oncogene, Src family tyrosine kinase): inhibitor; biochemical pActivity 6.46
- RIPK3 (receptor interacting serine/threonine kinase 3): inhibitor; biochemical pActivity 5.74
- MAP2K5 (mitogen-activated protein kinase kinase 5): inhibitor; biochemical pActivity 6.02
- HCK (HCK proto-oncogene, Src family tyrosine kinase): inhibitor; biochemical pActivity 7.01
- YES1 (YES proto-oncogene 1, Src family tyrosine kinase): inhibitor; biochemical pActivity 6.43
